LINC00320
Homo sapiens, Enrichr library lncHUB lncRNA Co-Expression

Set type: genes whose expression correlates most with the named gene across public RNA-seq samples
Resource: https://amp.pharm.mssm.edu/lnchub/

Genes (100):
- ABCA2 (ATP binding cassette subfamily A member 2)
- ADARB2 (adenosine deaminase RNA specific B2 (inactive))
- ADGRB3 (adhesion G protein-coupled receptor B3)
- ALDOC (aldolase, fructose-bisphosphate C)
- AMER2 (APC membrane recruitment protein 2)
- ANKS1B (ankyrin repeat and sterile alpha motif domain containing 1B)
- APBB1 (amyloid beta precursor protein binding family B member 1)
- APC2 (APC regulator of Wnt signaling pathway 2)
- ATP6V1G2 (ATPase H+ transporting V1 subunit G2)
- B3GAT1 (beta-1,3-glucuronyltransferase 1)
- CACNG7 (calcium voltage-gated channel auxiliary subunit gamma 7)
- CADM2 (cell adhesion molecule 2)
- CARNS1 (carnosine synthase 1)
- CASTOR3P (CASTOR family member 3, pseudogene)
- CDH20 (cadherin 20)
- CLASP2 (cytoplasmic linker associated protein 2)
- CLDND1 (claudin domain containing 1)
- CMTM5 (CKLF like MARVEL transmembrane domain containing 5)
- CNDP1 (carnosine dipeptidase 1)
- CNP (2',3'-cyclic nucleotide 3' phosphodiesterase)
- CNTN2 (contactin 2)
- CNTNAP4 (contactin associated protein family member 4)
- CTNND2 (catenin delta 2)
- DBNDD2 (dysbindin domain containing 2)
- DENND5A (DENN domain containing 5A)
- DNAJC6 (DnaJ heat shock protein family (Hsp40) member C6)
- DNM3 (dynamin 3)
- DTNA (dystrobrevin alpha)
- ELAVL3 (ELAV like RNA binding protein 3)
- ENHO (energy homeostasis associated)
- ERMN (ermin)
- FAM107A (family with sequence similarity 107 member A)
- FEZ1 (fasciculation and elongation protein zeta 1)
- GNAO1 (G protein subunit alpha o1)
- GPM6A (glycoprotein M6A)
- GPM6B (glycoprotein M6B)
- GPR62 (G protein-coupled receptor 62)
- GPRC5B (G protein-coupled receptor class C group 5 member B)
- GRM3 (glutamate metabotropic receptor 3)
- HAPLN2 (hyaluronan and proteoglycan link protein 2)
- HEPACAM (hepatic and glial cell adhesion molecule)
- HEPN1 (hepatocellular carcinoma, down-regulated 1)
- IQCK (IQ motif containing K)
- KCNJ10 (potassium inwardly rectifying channel subfamily J member 10)
- KCNJ9 (potassium inwardly rectifying channel subfamily J member 9)
- KLHL32 (kelch like family member 32)
- LMTK1 (lemur tail kinase 1)
- MAG (myelin associated glycoprotein)
- MAP6D1 (MAP6 domain containing 1)
- MBP (myelin basic protein)
- MOBP (myelin associated oligodendrocyte basic protein)
- MOG (myelin oligodendrocyte glycoprotein)
- MTSS2 (MTSS I-BAR domain containing 2)
- MTURN (maturin, neural progenitor differentiation regulator homolog)
- MVB12B (multivesicular body subunit 12B)
- NAP1L3 (nucleosome assembly protein 1 like 3)
- NCAM1 (neural cell adhesion molecule 1)
- NDRG2 (NDRG family member 2)
- NKAIN2 (sodium/potassium transporting ATPase interacting 2)
- NLGN3 (neuroligin 3)
- NRXN1 (neurexin 1)
- NRXN2 (neurexin 2)
- OMG (oligodendrocyte myelin glycoprotein)
- OPALIN (oligodendrocytic myelin paranodal and inner loop protein)
- OTUD7A (OTU deubiquitinase 7A)
- PAQR6 (progestin and adipoQ receptor family member 6)
- PCYT1B (phosphate cytidylyltransferase 1B, choline)
- PDZD4 (PDZ domain containing 4)
- PEA15 (proliferation and apoptosis adaptor protein 15)
- PHYHIPL (phytanoyl-CoA 2-hydroxylase interacting protein like)
- PLEKHB1 (pleckstrin homology domain containing B1)
- PLP1 (proteolipid protein 1)
- PPP2R2B (protein phosphatase 2 regulatory subunit Bbeta)
- PRR18 (proline rich 18)
- QKI (QKI, KH domain containing RNA binding)
- RASSF2 (Ras association domain family member 2)
- RFTN2 (raftlin family member 2)
- RND2 (Rho family GTPase 2)
- RTN1 (reticulon 1)
- SCD5 (stearoyl-CoA desaturase 5)
- SEC14L5 (SEC14 like lipid binding 5)
- SEPTIN4 (septin 4)
- SEPTIN8 (septin 8)
- SH3GL2 (SH3 domain containing GRB2 like 2, endophilin A1)
- SH3GL3 (SH3 domain containing GRB2 like 3, endophilin A3)
- SHISA7 (shisa family member 7)
- SLAIN1 (SLAIN family member 1)
- SLC5A11 (solute carrier family 5 member 11)
- SLCO1A2 (solute carrier organic anion transporter family member 1A2)
- STMN4 (stathmin 4)
- SYS1-DBNDD2 (SYS1-DBNDD2 readthrough (NMD candidate))
- SYT11 (synaptotagmin 11)
- TMEM144 (transmembrane protein 144)
- TMEM235 (transmembrane protein 235)
- TMOD2 (tropomodulin 2)
- TPPP (tubulin polymerization promoting protein)
- TSC22D4 (TSC22 domain family member 4)
- TTYH2 (tweety family member 2)
- VXN (vexin)
- WASF3 (WASP family member 3)
